Organism: Sus scrofa
Source: Gene Ontology annotations
Aspect: biological process
Evidence codes: IEA electronic annotation

Genes annotated directly (2):
- AQP2 (aquaporin 2): involved in, IEA
- WFS1 (wolframin ER transmembrane glycoprotein): involved in, IEA

Further genes annotated to more specific terms (3):
- AQP1 (aquaporin 1)
- AVPR2 (vasopressin receptor 2)
- HAS2 (hyaluronan synthase 2)

GO term: renal water homeostasis
Renal process involved in the maintenance of an internal steady state of water in the body.
Identifier: GO:0003091
Synonyms: water homeostasis by the renal system
Parent terms: is a renal system process; is a multicellular organismal-level water homeostasis
Child terms with annotated genes: renal water transport (3)
